RPL12P35 (Homo sapiens): relations recorded in curated interaction databases

RPL12P35 interacts with EWSR1 (BioGRID) [PMID 24999758].